Structure: H2L.ap
Species: Caenorhabditis elegans
Database: Alliance of Genome Resources curated wild-type expression
Description: Posterior daughter cell of H2L.a, fuses into postembryonic large hypodermal syncytium hyp7.
Identifier: WBbt:0004644
Parent terms: is a hyp7 precursor cell

Genes expressed here (1):
- lon-3 (Cuticle collagen lon-3): (Nematoda Life Stage, in situ reporter) PMID:12019225
